RGPD4
Homo sapiens, miEAA, NPInter mature

microRNAs (7):
- hsa-miR-150-3p
- hsa-miR-766-3p
- hsa-miR-494-3p
- hsa-miR-188-3p
- hsa-miR-197-3p
- hsa-miR-186-3p
- hsa-miR-3176
